regulation of pseudohyphal growth
Saccharomyces cerevisiae S288C, Gene Ontology annotations

Any process that modulates the frequency, rate or extent of pseudohyphal growth.

Identifier: GO:2000220
Parent terms: is a regulation of cell growth; is a regulation of growth of unicellular organism as a thread of attached cells
Regulates: regulates pseudohyphal growth
Child terms with annotated genes: negative regulation of pseudohyphal growth (12); positive regulation of pseudohyphal growth (10)
Aspect: biological process
Evidence codes: IMP mutant phenotype

Genes annotated directly (5):
- UBA4 (Uba4p): involved in, IMP PMID:22043304
- MKS1 (Mks1p): involved in, IMP PMID:22043304
- SAK1 (serine/threonine protein kinase SAK1): involved in, IMP PMID:19880754
- KSP1 (putative serine/threonine protein kinase KSP1): involved in, IMP PMID:22043304; IMP PMID:31455721
- KAP123 (karyopherin KAP123): involved in, IMP PMID:22043304

Further genes annotated to more specific terms (22):
- ASH1 (DNA-binding transcription repressor ASH1)
- CDC42 (Rho family GTPase CDC42)
- DIG1 (Dig1p)
- DIG2 (Dig2p)
- FKH1 (forkhead family transcription factor FKH1)
- FKH2 (forkhead family transcription factor FKH2)
- FLO8 (pseudo)
- IME4 (mRNA (N6-adenosine)-methyltransferase)
- KAR4 (Kar4p)
- MSN1 (Msn1p)
- MSS11 (Mss11p)
- MUM2 (Mum2p)
- NRG1 (transcriptional regulator NRG1)
- NRG2 (Nrg2p)
- PHD1 (Phd1p)
- RAS2 (Ras family GTPase RAS2)
- RGA1 (GTPase-activating protein RGA1)
- SFL1 (Sfl1p)
- SLZ1 (Slz1p)
- SNF1 (AMP-activated serine/threonine-protein kinase catalytic subunit SNF1)
- TEC1 (Tec1p)
- VIR1 (Vir1p)
